Organism: Homo sapiens
Source: PathWhiz, Enrichment Map gene sets

Genes (22):
- ABAT (4-aminobutyrate aminotransferase)
- ALDH4A1 (aldehyde dehydrogenase 4 family member A1)
- ALDH5A1 (aldehyde dehydrogenase 5 family member A1)
- CAD (carbamoyl-phosphate synthetase 2, aspartate transcarbamylase, and dihydroorotase)
- CPS1 (carbamoyl-phosphate synthase 1)
- EARS2 (glutamyl-tRNA synthetase 2, mitochondrial)
- GAD1 (glutamate decarboxylase 1)
- GCLC (glutamate-cysteine ligase catalytic subunit)
- GCLM (glutamate-cysteine ligase modifier subunit)
- GFPT1 (glutamine--fructose-6-phosphate transaminase 1)
- GLS2 (glutaminase 2)
- GLUD1 (glutamate dehydrogenase 1)
- GLUL (glutamate-ammonia ligase)
- GMPS (guanosine monophosphate synthase)
- GNPNAT1 (glucosamine-phosphate N-acetyltransferase 1)
- GOT2 (glutamic-oxaloacetic transaminase 2)
- GPT (glutamic--pyruvic transaminase)
- GSR (glutathione-disulfide reductase)
- GSS (glutathione synthetase)
- NAGK (N-acetylglucosamine kinase)
- PPAT (phosphoribosyl pyrophosphate amidotransferase)
- QARS1 (glutaminyl-tRNA synthetase 1)

Pathway: Hyperinsulinism-Hyperammonemia Syndrome
Identifier: PW000072
